Disease: hypotrichosis 1
Species: Rattus norvegicus
Database: Alliance of Genome Resources disease annotations
Description: A hypotrichosis that has material basis in a autosomal dominant mutation of the APCDD1 gene on chromosome 18p11.22.
Identifier: DOID:0110698
Synonyms: APCDD1-RELATED CONDITION; hereditary generalized hypotrichosis simplex; hereditary generelized hypotrichosis simplex; hereditary hypotrichosis simplex; HHS; HTS
Parent terms: is a autosomal dominant disease; is a hypotrichosis
Evidence codes: IEA electronic annotation

Associated genes (4):
- Snrpel1 (small nuclear ribonucleoprotein polypeptide E like 1): implicated via orthology, IEA based on SNRPE (Hsa)
- Apcdd1 (APC down-regulated 1): implicated via orthology, IEA based on APCDD1 (Hsa)
- Snrpe (small nuclear ribonucleoprotein polypeptide E): implicated via orthology, IEA based on SNRPE (Hsa)
- Snrpepl2 (small nuclear ribonucleoprotein polypeptide E like 2): implicated via orthology, IEA based on SNRPE (Hsa)
